# TCMDC-123920

Organism: Homo sapiens
Source: DGIdb

Targets (4):
- AR (androgen receptor): DTC
- ATXN2 (ataxin 2): DTC
- IDH1 (isocitrate dehydrogenase (NADP(+)) 1): DTC
- PPARD (peroxisome proliferator activated receptor delta): DTC
